Organism: Canis lupus familiaris
Source: Gene Ontology annotations
Aspect: biological process
Evidence codes: IEA electronic annotation

Genes annotated directly (1):
- ASCL2 (achaete-scute family bHLH transcription factor 2): involved in, IEA

GO term: chorionic trophoblast cell development
The process whose specific outcome is the progression of the chorionic trophoblast over time, from its formation to the mature structure. Cell development does not include the steps involved in committing a cell to a specific fate.
Identifier: GO:0060719
Parent terms: is a cell development; part of chorionic trophoblast cell differentiation
